Organism: Homo sapiens
Source: TransmiR v3, literature

Activated microRNAs (3):
- hsa-mir-133a: PMID 18619954
- hsa-mir-1: PMID 18619954
- hsa-mir-206: PMID 18619954

Transcription factor: MYF6 (myogenic factor 6)
